regulation of transcription by glucose
Canis lupus familiaris, Gene Ontology annotations

Any process involving glucose that modulates the frequency, rate or extent or transcription.

Identifier: GO:0046015
Parent terms: is a regulation of DNA-templated transcription
Child terms with annotated genes: regulation of transcription from RNA polymerase II promoter by glucose (2); positive regulation of transcription by glucose (2)
Aspect: biological process
Evidence codes: IBA biological aspect of ancestor; IEA electronic annotation

Genes annotated directly (1):
- RRP8 (ribosomal RNA processing 8): involved in, IBA; IEA

Further genes annotated to more specific terms (2):
OGT, MLXIPL
